Organism: Danio rerio
Source: Gene Ontology annotations
Aspect: biological process
Evidence codes: IBA biological aspect of ancestor; IEA electronic annotation; IMP mutant phenotype; ISS sequence or structural similarity

Genes annotated directly (4):
- cep63 (centrosomal protein 63): involved in, ISS
- haus6 (HAUS augmin like complex subunit 6): involved in, IEA; ISS
- map9 (microtubule-associated protein 9): involved in, IEA
- stil: acts upstream of or within, IMP PMID:17576815

Genes annotated directly: involved in, IEA; IBA (4):
- haus2 (HAUS augmin like complex subunit 2)
- haus3 (HAUS augmin like complex subunit 3)
- haus4 (HAUS augmin like complex subunit 4)
- haus1 (HAUS augmin like complex subunit 1)

Genes annotated directly: involved in, IBA (8):
- csnk1da (casein kinase 1, delta a)
- csnk1db (casein kinase 1, delta b)
- mapre1a (microtubule-associated protein, RP/EB family, member 1a)
- mapre1b (microtubule-associated protein, RP/EB family, member 1b)
- mapre3a (microtubule-associated protein, RP/EB family, member 3a)
- mapre3b (microtubule-associated protein, RP/EB family, member 3b)
- ppp2r1ba (protein phosphatase 2, regulatory subunit A, beta a)
- tubgcp3 (tubulin gamma complex component 3)

Further genes annotated to more specific terms (21):
- bccip (BRCA2 and CDKN1A interacting protein)
- ccdc69 (coiled-coil domain containing 69)
- tpx2 (TPX2 microtubule nucleation factor)
- abraxas2 (abraxas 2, BRISC complex subunit)
- ndc80 (NDC80 kinetochore complex component)
- lzts2a (leucine zipper, putative tumor suppressor 2a)
- lzts2b (leucine zipper, putative tumor suppressor 2b)
- wrap73 (WD repeat containing, antisense to TP73)
- clasp2 (cytoplasmic linker associated protein 2)
- znf207b (zinc finger protein 207, b)
- ccdc61 (coiled-coil domain containing 61)
- cep192 (centrosomal protein 192)
- kif11 (kinesin family member 11)
- kif23 (kinesin family member 23)
- abraxas1 (abraxas 1, BRCA1 A complex subunit)
- arhgef10 (Rho guanine nucleotide exchange factor 10)
- mzt1
- znf207a (zinc finger protein 207, a)
- spice1
- ewsr1a (EWS RNA binding protein 1a)
- aurkb (aurora kinase B)

GO term: spindle assembly
The aggregation, arrangement and bonding together of a set of components to form the spindle, the array of microtubules and associated molecules that serves to move duplicated chromosomes apart.
Identifier: GO:0051225
Synonyms: bipolar spindle biosynthesis; bipolar spindle formation; spindle biosynthesis; spindle formation
Parent terms: is a spindle organization; is a membraneless organelle assembly; part of chromosome segregation
Child terms with annotated genes: spindle midzone assembly (6); meiotic spindle assembly (1); mitotic spindle assembly (18)
